# sex differentiation

Organism: Mus musculus
Source: miEAA, miRPathDB GO Biological process mature

microRNAs (2):
mmu-miR-133b-3p, mmu-miR-503-5p
